# LN-229

Organism: Homo sapiens
Source: Harmonizome dataset COSMIC Cell Line Gene CNV Profiles
Set type: cell line
Association: gene-cell line associations by copy number variation of gene across cell lines
Measurement: copy number variation by microarray

Human brain, right frontal parieto-occipital cortex, glioblastoma cell line; established from a 60 years old white female. (BRENDA Tissue and Enzyme Source Ontology, BTO_0002004)

Low copy number (5):
MRGPRX1, FAF1, CDKN2C, OR52N5, OR52N1
